Organism: Mus musculus
Source: Mouse Genome Informatics, Mammalian Phenotype annotations of single-gene genotypes

Genes whose perturbation gives this phenotype (35):
- Adk (adenosine kinase): Adk<tm1Bois>/Adk<tm1Bois> PMID:11997462
- Adnp (activity-dependent neuroprotective protein): Adnp<em1Goz>/Adnp<+> PMID:34865853
- Cask (calcium/calmodulin dependent serine protein kinase): Cask<Tg(Bnlf1)1Wln>/Cask<Tg(Bnlf1)1Wln> PMID:8494785
- Cbs (cystathionine beta-synthase): Cbs<tm1Unc>/Cbs<tm1Unc> PMID:7878023
- Cdo1 (cysteine dioxygenase 1, cytosolic): Cdo1<tm1.1Mhst>/Cdo1<tm1.1Mhst> PMID:21693692
- Cm (coloboma deletion region): Cm/+ PMID:7283170
- Cyp7a1 (cytochrome P450, family 7, subfamily a, polypeptide 1): Cyp7a1<tm1Rus>/Cyp7a1<tm1Rus> PMID:8663429
- Ddc (dopa decarboxylase): Ddc<tm1.1Nwlh>/Ddc<tm1.1Nwlh> PMID:23275025
- Dscam (DS cell adhesion molecule): Dscam<del17>/Dscam<del17> PMID:21904980
- Egr2 (early growth response 2): Egr2<tm1Pch>/Egr2<tm1Pch> PMID:7903221
- Elovl3 (ELOVL fatty acid elongase 3): Elovl3<burf>/Elovl3<burf>
- Eml1 (echinoderm microtubule associated protein like 1): Eml1<heco>/Eml1<heco> PMID:18562329
- Errfi1 (ERBB receptor feedback inhibitor 1): Errfi1<tm1Kln>/Errfi1<tm1Kln> PMID:16648858
- Foxp2 (forkhead box P2): Foxp2<tm1Bux>/Foxp2<tm1Bux> PMID:15983371
- Foxp3 (forkhead box P3): Foxp3<sf>/0 PMID:16590412; Foxp3<sf>/Y PMID:16590412
- Gsx1 (GS homeobox 1): Gsx1<tm1Ssp>/Gsx1<tm1Ssp> PMID:8631293
- Hmbs (hydroxymethylbilane synthase): Hmbs<tm1.1Rjde>/Hmbs<tm1.1Rjde> PMID:30615115
- Hoxa5 (homeobox A5): Hoxa5<tm1Rob>/Hoxa5<tm1Rob> PMID:12815622; Hoxa5<tm1Rob>/Hoxa5<tm1Rob> PMID:9441679
- Hspg2 (perlecan (heparan sulfate proteoglycan 2)): Hspg2<tm1Soni>/Hspg2<tm1Soni> PMID:18647752; Hspg2<tm1.1Soni>/Hspg2<tm1.1Soni> PMID:18647752
- Inhbb (inhibin beta-B): Inhbb<tm1Jae>/Inhbb<tm1Jae> PMID:8125256
- Kmt2c (lysine (K)-specific methyltransferase 2C): Kmt2c<tm1.1Jwle>/Kmt2c<tm1.1Jwle> PMID:17021013
- Map1b (microtubule-associated protein 1B): Map1b<tm1Prop>/Map1b<tm1Prop> PMID:11121433
- Nfix (nuclear factor I/X): Nfix<tm1.1Rmg>/Nfix<tm1.1Rmg> PMID:18477394
- Ngf (nerve growth factor): Ngf<tm1Gne>/Ngf<tm1Gne> PMID:8137419
- Ostm1 (osteopetrosis associated transmembrane protein 1): Ostm1<gl>/Ostm1<gl>
- Plag1 (pleiomorphic adenoma gene 1): Plag1<tm1Wjmv>/Plag1<tm1Wjmv> PMID:15606491
- Plp1 (proteolipid protein (myelin) 1): Plp1<jp>/Y PMID:8187967
- Pygo2 (pygopus 2): Pygo2<tm1.2Xdai>/Pygo2<tm1.2Xdai> PMID:17458864
- Rgs7 (regulator of G protein signaling 7): Rgs7<tm1Cjch>/Rgs7<tm1Cjch> PMID:22371490
- Rnd3 (Rho family GTPase 3): Rnd3<Gt(OST364657)Lex>/Rnd3<Gt(OST364657)Lex> PMID:21552537
- Satb1 (special AT-rich sequence binding protein 1): Satb1<tm1Kos>/Satb1<tm1Kos> PMID:10716941
- shmy (shimmy): shmy/shmy
- Snap25 (synaptosomal-associated protein 25): Snap25<tm1Bark>/Snap25<tm1Bark> PMID:19043548
- Src (src proto-oncogene, non-receptor tyrosine kinase): Src<tm1Sor>/Src<tm1Sor> PMID:1997203
- Tor1a (torsin family 1, member A (torsin A)): Tor1a<tm4.2Wtd>/Tor1a<tm4.2Wtd> PMID:26370418; Tor1a<tm2Wtd>/Tor1a<tm4.2Wtd> PMID:26370418

Phenotype: delayed eyelid opening
late average time for the first postnatal eye opening
Identifier: MP:0001290
Synonyms: delayed eye lid opening; delayed eye opening
Parent terms: is a abnormal timing of postnatal eyelid opening
